KNS-81-FD
Homo sapiens, Harmonizome dataset COSMIC Cell Line Gene Mutation Profiles

Set type: cell line
Association: gene-cell line associations by mutation of gene in cell line
Measurement: gene mutation by data aggregation

Genes (573):
ABCA1, ABCA8, ABHD15, ABHD17B, ABLIM2, ABTB1, ACACB, ACAN, ACER1, ACMSD, ACSM4, ACTN1, ADAM2, ADAM23, ADAMTSL2, ADAMTSL4, ADCY4, ADGRV1, ADORA1, AEBP1, AGO1, AGPAT4, AHI1, AKR1A1, AKR1C1,
ALAS2, ALDH1L1, ALKBH3, ALMS1, ALOX15, ANGPT4, ANKAR, ANKRD36, ANLN, ANO7, AP3B2, APBB2, APC2, APOBEC1, APOBEC3B, AQP1, AQP8, ARAP1, ARHGAP23, ARHGAP28, ARHGAP32, ARHGDIG, ARHGEF10, ARID1B, ARL16,
ARMC7, ASB15, ASTN2, ATG2B, B3GAT1, BBS10, BCAM, BEND6, BLTP2, BRWD3, BSG, BTBD2, BTBD8, C3, CACNA1D, CACNG6, CAPN10, CCDC121, CCDC157, CCDC18, CCDC91, CCSER2, CD151, CD99L2, CDC42BPG,
CDK3, CDON, CEP162, CEP350, CFAP100, CFI, CGN, CHD4, CHRNB1, CLCN1, CLIP2, CLIP4, CLMP, CMYA5, CNEP1R1, CNTN4, CNTN5, CNTNAP4, COL5A1, COPG1, CP, CPA3, CPNE2, CPT1A, CR2,
CRB1, CRY1, CSNK1G3, CTHRC1, CYP2C8, CYP2J2, CYRIB, CYSLTR2, DALRD3, DCC, DCD, DCLK3, DDX12P, DDX25, DDX41, DDX60, DEFA4, DENND1C, DEPDC5, DMTN, DMWD, DMXL2, DNAH10, DNAH11, DNAH5,
DNAH9, DNAJB2, DNASE2B, DOCK8, DOP1A, DPP7, DPT, DRD1, DRP2, DSCAM, DSP, DVL2, DYNC2I1, ECT2L, EFNA5, EFS, EGFR, EGLN2, EIF2AK1, ELAC2, EMC8, EME2, EML1, EPG5, EPHA7,
EPPK1, EPS15, ERAP2, ERC2, ERICH1, ESYT3, ETAA1, EVA1A, EXT1, F7, FA2H, FAABTP, FAM153CP, FAM167A, FAM187A, FAM193A, FANCM, FAT3, FBLN2, FCN1, FERMT3, FFAR2, FMN2, FMO4, FNDC1,
FOXR2, FRG2C, FZD1, GBP1, GCLC, GCN1, GDNF, GGT1, GIGYF2, GJB5, GLP1R, GLS, GLYCTK, GMPPB, GNA15, GPI, GRHPR, GRIN3B, GRTP1, GSDME, GSK3B, GTF2E2, H1-2, H1-6, HDHD2,
HELZ2, HERPUD2, HGF, HHAT, HIPK1, HK3, HLA-C, HMCN1, HNMT, HOXC9, HRNR, HSDL2, IDH2, IFT80, IGSF22, IGSF3, IL16, INCA1, INPP5A, INSR, INTS5, INTS7, IRF3, ITIH2, ITPR3,
ITPRID2, IZUMO4, JPH3, KANK1, KAT6A, KCNE2, KCNH2, KCNH8, KCNJ12, KCNN3, KDM2A, KDM5B, KDM5D, KIF5C, KIF6, KIR2DL4, KLHL40, KMT2C, KPNA7, KRT36, KRTAP20-4, KRTAP5-1, KRTAP5-2, KTN1, LAMA1,
LAMTOR3, LDB2, LGSN, LHX4, LIMCH1, LIMD1, LMX1A, LONRF2, LRP3, LRRC14B, LRRC19, LRRC7, LUC7L, LUZP2, MAB21L3, MACROH2A1, MAGEA3, MAGEB5, MAGEE2, MAML1, MANSC1, MAP4K2, MAPK8IP2, MBP, MCF2L,
MCM9, MEGF9, METTL2B, MIER1, MIR7-3HG, MMACHC, MMP20, MPHOSPH9, MSH2, MSH6, MSR1, MT1G, MTCL1, MTFMT, MTNR1B, MTOR, MTR, MUC12, MUC17, MUC21, MUC4, MUC5AC, MUC5B, MUSK, MYH7,
MYLK4, MYO15A, MYO18A, MYO18B, MYO1H, MYO3A, MYO6, MYT1L, NAP1L3, NBPF20, NDUFS6, NEK5, NEU1, NEUROD4, NFU1, NLRC5, NMD3, NOP2, NPAS3, NPAT, NPY1R, NRXN1, NSMAF, NUFIP1, NXF5,
NYAP2, OASL, OC90, ODF2, OR11G2, OR13C2, OR1D5, OR2B6, OR2T3, OR3A1, OR51B5, OR51G1, OR5A1, OR5P3, OR5T2, OR6A2, OR6P1, OSGIN1, OTOA, PANX2, PARP10, PCDH8, PCDHA5, PCDHB1, PCDHB13,
PCDHB15, PCDHB16, PCDHB18P, PCDHGA5, PCDHGA7, PCDHGA9, PCLO, PDCD6IP, PDE8A, PEX5L, PIGG, PIGN, PIK3R1, PIP5K1C, PKD1, PKHD1, PLCL2, PLCXD3, PLEKHA7, PLEKHF1, PLEKHM3, PLIN4, POLD3, POM121C, POP1,
PPOX, PPP1R15A, PPP1R21, PPP1R26, PPP2R2B, PPP4C, PPP6R1, PRAG1, PRB1, PRC1, PRDM2, PRDM4, PRG4, PRIM2, PRKAA2, PRKACG, PRKAG2, PSRC1, PTBP1, PTH2R, PTPA, PTPN13, PTPN14, PTPRA, PTPRN2,
PTPRT, PTX4, RABEPK, RAC1, RALGAPA2, RALY, RASD2, RDX, RERE, RETSAT, RFPL2, RGL2, RGPD3, RGS19, RGS8, RHOA, RHOT2, RHPN2, RIMBP2, RMND1, RNF150, RNF4, ROCK1, RPL5, RPP40,
RPRD2, RPS4XP21, RXFP1, RYR3, SAGE1, SAMD9, SCAF11, SCAF4, SCN11A, SCN9A, SDR42E1, SEMA3G, SEMA4D, SEMA5A, SERPINB6, SESTD1, SETD6, SGSM2, SH3BP2, SHOX2, SIGLEC1, SLC12A7, SLC15A2, SLC22A7, SLC30A7,
SLC4A7, SLC6A13, SLC6A4, SLC9A7, SLCO1B1, SLCO4A1, SMARCD2, SMYD4, SNRNP35, SNX8, SPATA13, SPOP, SPRR2F, SPRR4, SPTA1, SRCAP, STARD9, STC1, STIP1, STON2, STRC, SUCLG2, SULT6B1, SV2C, SVEP1,
SYCP2L, SYDE2, SYMPK, SYT16, TAC3, TAOK3, TAP2, TAS2R39, TBX10, TCP10L, TFAP2C, TGFBR2, THOC2, THSD7B, TKTL2, TMCO1, TMEM132C, TMEM184A, TMEM59, TMPRSS11E, TMT1B, TMTC4, TNFSF14, TNIP2, TNRC18,
TNRC6C, TOPORS, TOR1AIP2, TPCN1, TRAF2, TRAF7, TRIM25, TRIM64C, TRMT6, TSC2, TSHB, TSPOAP1, TSSK6, TTN, TVP23A, UBE2J2, UBQLNL, UBR5, UGT1A4, USH2A, USP26, USP28, USP37, USP6, UTS2B,
VCX2, VPS13B, VPS13C, VPS35, VRK3, VWA3A, WDR35, WDR46, WDR64, WDR91, WIZ, WNK1, WNK2, WSCD2, WWC3, XIRP2, XRRA1, XYLB, XYLT1, YIPF2, ZBP1, ZBTB11, ZBTB12, ZEB2, ZFYVE1,
ZKSCAN7, ZNF257, ZNF267, ZNF3, ZNF354B, ZNF480, ZNF512B, ZNF528, ZNF534, ZNF544, ZNF592, ZNF609, ZNF616, ZNF626, ZNF681, ZNF713, ZNF729, ZNF75A, ZNF845, ZNF846, ZNG1F, ZWILCH, ZZEF1
